Organism: Homo sapiens
Source: miEAA, miRTarBase mature

microRNAs (138):
hsa-miR-5089-5p, hsa-miR-1277-5p, hsa-miR-4423-5p, hsa-miR-6878-3p, hsa-miR-23b-5p, hsa-miR-518c-5p, hsa-miR-20a-5p, hsa-miR-4524a-5p, hsa-miR-1305, hsa-miR-6501-5p, hsa-miR-6763-5p, hsa-miR-619-5p, hsa-miR-520h, hsa-miR-496, hsa-miR-591, hsa-miR-367-5p, hsa-miR-15a-5p, hsa-miR-4772-3p, hsa-miR-2110, hsa-miR-4676-5p, hsa-miR-1228-3p, hsa-miR-660-3p, hsa-miR-3620-3p, hsa-miR-603, hsa-miR-186-3p,
hsa-miR-15b-5p, hsa-miR-6823-5p, hsa-miR-374b-3p, hsa-miR-6736-3p, hsa-miR-939-3p, hsa-miR-6780b-5p, hsa-miR-520c-3p, hsa-miR-3150a-3p, hsa-miR-4638-5p, hsa-miR-4524b-5p, hsa-miR-4284, hsa-miR-195-5p, hsa-miR-302a-3p, hsa-miR-1288-3p, hsa-miR-302c-3p, hsa-miR-20b-5p, hsa-miR-6506-5p, hsa-miR-10b-5p, hsa-miR-4252, hsa-miR-503-5p, hsa-miR-450a-2-3p, hsa-miR-512-3p, hsa-miR-93-5p, hsa-miR-3163, hsa-miR-329-5p,
hsa-miR-1267, hsa-miR-6741-3p, hsa-miR-302d-3p, hsa-miR-8062, hsa-miR-150-5p, hsa-miR-5572, hsa-miR-876-3p, hsa-miR-4260, hsa-miR-6810-5p, hsa-miR-7852-3p, hsa-miR-299-5p, hsa-miR-6890-3p, hsa-miR-6807-5p, hsa-miR-6750-3p, hsa-miR-520d-3p, hsa-miR-5589-5p, hsa-miR-3662, hsa-miR-6869-5p, hsa-miR-4435, hsa-miR-4757-5p, hsa-miR-3169, hsa-miR-6824-3p, hsa-miR-192-3p, hsa-miR-498-5p, hsa-miR-3942-5p,
hsa-miR-1307-3p, hsa-miR-106b-5p, hsa-miR-3190-5p, hsa-miR-302e, hsa-miR-646, hsa-miR-6715b-3p, hsa-miR-1343-3p, hsa-miR-5698, hsa-miR-520e-3p, hsa-miR-16-5p, hsa-miR-744-3p, hsa-miR-6764-3p, hsa-miR-520g-3p, hsa-miR-4662a-5p, hsa-miR-526b-3p, hsa-miR-372-3p, hsa-miR-497-5p, hsa-miR-6858-3p, hsa-miR-6513-3p, hsa-miR-2276-3p, hsa-miR-607, hsa-miR-4668-5p, hsa-miR-520a-3p, hsa-miR-373-3p, hsa-miR-4703-5p,
hsa-miR-1304-3p, hsa-miR-10a-5p, hsa-miR-6783-3p, hsa-miR-519d-3p, hsa-miR-6784-5p, hsa-miR-520b-3p, hsa-miR-575, hsa-miR-4271, hsa-miR-23a-5p, hsa-miR-508-3p, hsa-miR-6852-5p, hsa-miR-4524b-3p, hsa-miR-106a-5p, hsa-miR-3152-3p, hsa-miR-4725-3p, hsa-miR-526b-5p, hsa-miR-6744-3p, hsa-miR-302b-3p, hsa-miR-6742-3p, hsa-miR-4731-5p, hsa-miR-212-5p, hsa-miR-6857-5p, hsa-miR-377-3p, hsa-miR-6838-5p, hsa-miR-424-5p,
hsa-miR-135b-3p, hsa-miR-3191-5p, hsa-miR-1224-3p, hsa-miR-124-3p, hsa-miR-338-5p, hsa-miR-1306-5p, hsa-miR-17-5p, hsa-miR-6749-3p, hsa-miR-645, hsa-miR-5587-5p, hsa-miR-4524a-3p, hsa-miR-6813-3p, hsa-miR-335-3p

microRNA set: CNKSR3
